microRNA set: SLC39A9
Species: Homo sapiens
Database: miEAA, NPInter precursor

microRNAs (5):
- hsa-mir-29c
- hsa-mir-206
- hsa-mir-210
- hsa-mir-421
- hsa-mir-320a
